MRFAP1 (Homo sapiens): relations recorded in MSigDB transcription factor motif sets

MRFAP1 has its expression controlled by CDX2; ESRRA; FOXM1; FOXO4; TEF; TFCP2.